Set: abnormal axonal transport
Species: Mus musculus (genes given as human orthologs)
Database: Harmonizome dataset MPO Gene-Phenotype Associations
Description: any functional anomaly of the directed movement of organelles or vesicles along microtubules in nerve cell axons (Mammalian Phenotype Ontology, MP_0004768)
Link: http://www.informatics.jax.org/searches/Phat.cgi?id=MP:0004768
Set type: phenotype
Association: gene-phenotype associations from phenotyping studies of knockout mice
Measurement: association by various assays depending on phenotype

Genes (18):
- ALS2 (alsin Rho guanine nucleotide exchange factor ALS2)
- DOCK3 (dedicator of cytokinesis 3)
- DST (dystonin)
- DYNC1H1 (dynein cytoplasmic 1 heavy chain 1)
- GAN (gigaxonin)
- KANSL1 (KAT8 regulatory NSL complex subunit 1)
- KIF17 (kinesin family member 17)
- KIF1B (kinesin family member 1B)
- KLC1 (kinesin light chain 1)
- LAMA2 (laminin subunit alpha 2)
- LMTK1 (lemur tail kinase 1)
- MAPT (microtubule associated protein tau)
- MBP (myelin basic protein)
- MFN2 (mitofusin 2)
- NEFM (neurofilament medium chain)
- SPAST (spastin)
- SPG7 (SPG7 matrix AAA peptidase subunit, paraplegin)
- VPS54 (VPS54 subunit of GARP complex)
